Organism: Homo sapiens
Source: Human Phenotype Ontology gene annotations

Genes with this phenotype in their diseases (12):
- DLK1 (delta like non-canonical Notch ligand 1): Temple syndrome due to paternal 14q32.2 hypomethylation (ORPHA:254531, occasional)
- MEG3 (maternally expressed 3): Temple syndrome due to paternal 14q32.2 hypomethylation (ORPHA:254531, occasional)
- DNMT3B (DNA methyltransferase 3 beta): Facioscapulohumeral dystrophy (ORPHA:269, frequent)
- ASXL3 (ASXL transcriptional regulator 3): Bainbridge-Ropers syndrome (ORPHA:352577, occasional)
- SMCHD1 (structural maintenance of chromosomes flexible hinge domain containing 1): Facioscapulohumeral dystrophy (ORPHA:269, frequent)
- PIEZO2 (piezo type mechanosensitive ion channel component 2): arthrogryposis- oculomotor limitation-electroretinal anomalies syndrome (OMIM:108145, 6/6)
- FRG1 (FSHD region gene 1): Facioscapulohumeral dystrophy (ORPHA:269, frequent)
- PIGA (phosphatidylinositol glycan anchor biosynthesis class A): multiple congenital anomalies-hypotonia-seizures syndrome 2 (OMIM:300868, 1/1)
- DUX4 (double homeobox 4): Facioscapulohumeral dystrophy (ORPHA:269, frequent)
- DUX4L1 (double homeobox 4 like 1 (pseudogene)): Facioscapulohumeral dystrophy (ORPHA:269, frequent)
- DNA2 (DNA replication helicase/nuclease 2): DNA2-related mitochondrial DNA deletion syndrome (ORPHA:352470, frequent); mitochondrial DNA deletion syndrome with progressive myopathy (OMIM:615156, 1/4)
- RTL1 (retrotransposon Gag like 1): Temple syndrome due to paternal 14q32.2 hypomethylation (ORPHA:254531, occasional)

Further genes annotated to more specific terms (156):
DNAJC13, UFC1, FBXO7, ABCD3, EBF3, ATP13A2, KCNK9, TH, FMR1, SYNJ1, LARGE1, UBA1, PRDX3, MSTO1, DST, MYH3, GLE1, NUTM2B-AS1, HACD1, RYR1, ACTA1, VPS35, PDGFB, GMPPB, PAX6,
DNAJC6, PRNP, SLC52A3, ATP6AP2, TOP3A, MYL2, VAMP1, TBCK, TXNL4A, GIPC1, SLC16A2, TPM3, CRELD1, TWNK, MYH7, PIK3CD, CLTC, ADH1C, HOXB1, SCYL2, NR4A2, POMT2, SLC6A9, POMT1, ERGIC1,
KLHL41, DOT1L, TECPR2, RIPK4, SLC9A7, ATP1A3, PTRH2, PABPN1, ATXN8OS, TBP, UBA5, POLG2, PYROXD1, MRE11, ITPR1, CC2D1A, REV3L, MYL1, MT-TT, RRM1, HLA-DQB1, GOSR2, SNCA, KNSTRN, MAP3K20,
SLC30A10, COL25A1, GIGYF2, TNNT1, MAPT, PDGFRB, LRRK2, NEUROG1, LRP12, ITGA7, FTL, EIF2AK2, PANK2, TANGO2, NEB, SPR, SELENON, KCNH1, DMXL2, FKRP, JAM2, SNCAIP, SGCB, LAMA2, SLC20A2,
WARS2, DPM2, MYMX, ATXN3, PLXND1, PPFIA3, SLC6A3, PURA, SLC25A4, NOTCH2NLC, KCNJ6, GBA1, GFM2, SLC18A2, TRIM32, VPS41, RNU2-2, SLC6A8, UBE3A, CNTNAP1, NAA60, ATXN2, TK2, PAN2, TNPO2,
BCL11B, MYORG, EIF4G1, ATP7A, HSPG2, XPR1, PODXL, PLA2G6, CMPK2, RRM2B, PLAA, MED16, TAFAZZIN, CERT1, SPTBN4, STAC3, FA2H, RRP12, RILPL1, POLG, DDHD2, ATCAY, SLC39A14, TPM2, CCDC174,
MYH2, ATP6V1A, KCNK3, PTRHD1, FKTN, DCTN1

Phenotype: Decreased facial expression
A reduced degree of voluntary and involuntary facial movements involved in responded to others or expressing emotions.
Identifier: HP:0004673
Parent terms: is a Abnormal facial expression
Child terms with annotated genes: Mask-like facies (63); Hypomimic face (41); Myopathic facies (65); Loss of facial expression (2); Fixed facial expression (2)
